GO term: regulation of synaptic plasticity by chemical substance
Species: Rattus norvegicus
Database: Gene Ontology annotations
Description: The process in which a chemical substance modulates synaptic plasticity, the ability of synapses to change as circumstances require.
Identifier: GO:0051913
Parent terms: is a regulation of synaptic plasticity; part of response to chemical
Child terms with annotated genes: positive regulation of synaptic plasticity by chemical substance (1)
Aspect: biological process
Evidence codes: IDA direct assay

Genes annotated directly (1):
- Gria2 (glutamate ionotropic receptor AMPA type subunit 2): involved in, IDA PMID:32071234

Further genes annotated to more specific terms (1):
- Map1b (microtubule-associated protein 1B)
